Organism: Homo sapiens
Source: Harmonizome dataset ENCODE Histone Modification Site Profiles (part 2 of 2)
Set type: histone modification site profile
Association: gene-histone modification site profile associations by modification of histone near gene in cell line
Measurement: histone DNA-binding by ChIP-seq

Genes, continued:
RHPN1-AS1, ZC3HAV1L, FPGT-TNNI3K, ZNF548, USP30, DPP3, SPOUT1, FDXACB1, PILRB, CEP135, RPL13AP5, ZNF10, TUG1, LRRC8A, CTSA, RIPK1, LZIC, C1orf50, NDRG3, ZC2HC1A, HSPA13, SP2, MIER3, RPA3, TMEM234,
SLC71A3P, SMC2, MIR3130-1, LARS2, EGFEM1P, AGAP2, ATG14, UBA7, RAB29, ZBTB39, PDP2, FICD, KLF10, NUBP1, NSMCE4A, DCTPP1, APEX1, EVC2, CHMP1A, LOC441242, PEX10, MIR4312, DESI1, DDN, JRKL,
CDIPT, ATXN7L2, ZDHHC8, DPY19L2P2, FXYD5, ZNF347, TTPAL, SNORD49B, PLRG1, SURF2, SOX9, BEND6, TRMT61A, WASHC3, SCCPDH, LOC100288181, PSTK, RAVER1, ALG10B, H1-3, SIT1, TYMSOS, MDH1, ABHD14A-ACY1, MTFMT,
RPSA2, SDCBP2, IFT54, SMYD5, SPAG16, CTR9, MAT2A, ANKS6, AACS, PGM3, CCDC28A, ZNF44, GSDMD, MRE11, AMN1, USP40, ODAD4, ITGB8, DDX28, IK, RINT1, MBD3, SLC39A11, ERCC2, TM2D1,
ZBTB8A, TMEM102, ECH1, SESN2, AIDA, OGFOD3, ZNF707, KCTD18, ZNF628, UTP14C, ZNF346, TMEM87A, TLNRD1, RABIF, TEX261, PCGF6, MIR181B2, AK9, ODR4, MFSD1, LIN52, MRPL2, EI24, TBC1D13, DHDDS,
C1RL-AS1, HARS1, ZBTB44, FAM24B, GSTM1, SFXN5, NANP, MLLT11, CIMAP1B, BECN1, VPS11, ECI2, SGF29, LSM14B, ZNF772, SZT2, NDUFAF8, FBXL4, POLL, SLC38A10, CASP9, LOC100132352, SNORD68, HADHB, LOC391322,
KIF27, SDHAP3, VWCE, ZNF544, TUBGCP5, SASH3, LINC00426, C16orf95, MKNK1, APOL1, HEATR6, NT5C3B, COX7A2, LOC100506469, ZNF549, TBCE, IFT122, CTPS2, TSFM, KHDC1, DNAJC27-AS1, CLCN5, CENPS, BUD13, PRKAR2A,
IFNLR1, ZNF322, LINC00685, DYNC2I1, ZNF551, CXCR3, GSTZ1, GTF2F2, NUDT22, EXOSC7, FGGY, LY96, RUSF1, STARD9, ACOT8, PMS1, NDUFB7, PIGK, RAD51, LINC00467, SPATC1L, TTC13, NDUFS8, ANKLE1, ZNF16,
MIR1277, MTRNR2L1, VAMP4, CROT, RPL32P3, ZNF468, CFAP68, MED22, SLC18B1, DNAH3, MIR320C1, SNHG1, SNORA2B, PLA1A, RRP9, BTN3A1, MKS1, PIN1, AMZ2, TSR3, SNORA13, RFC4, BRD8, IL17RB, TUBA1A,
ISL2, PCMTD2, TRAK2, LOC284865, SNORD16, BRAP, UQCR10, POLR2I, CPLANE1, GSTM4, CRBN, MRPL27, XPNPEP3, LYSET, RTCA, RBM48, ZNF101, ST3GAL4, NEIL3, ZNF57, GALNT4, COMMD9, ATP5ME, NUDT18, RECK,
CCPG1, ZSWIM3, VRK3, DCDC1, TIRAP, DPP8, MIR3945, UFSP1, DYNLT2, MRTFB, DTWD1, VMA12, CENPV, TMEM128, TM9SF1, PMS2P5, GHITM, ANKRD52, ZNF276, AHI1-DT, PEX19, HEMK2, KLHL36, GSTK1, PKNOX1,
RBMX2, SLC17A5, LOC399815, SSBP1, SLC25A5-AS1, R3HCC1, CNTROB, CLDN12, LOC100270804, EDN1, SNORA74A, ZNF493, PIGQ, CASC3, OR2T2, SNORD37, NUP43, SNORD19, TMEM141, NDUFB1, G6PC3, XKR8, UBR7, ATXN7L3, COX7C,
KIAA0513, OS9, PGP, HMMR, TRIP13, SUMF2, TECPR1, SLC41A2, RPUSD3, P2RX1, COQ6, CCL3, ACTR5, SH2D4B, TAS1R1, KLC4, MBLAC2, SPRED2, RPS15, GDAP2, DHX34, THSD1P1, CARD19, POR, SP140L,
ENOX2, RPL18, GARS1, ANKZF1, DDX51, KIF20A, ZNF436, HEXB, TSACC, TTC21A, MZT2A, EPB41L5, ERCC6L, SUOX, CRTC1, ALG6, ANKRD39, SNX22, IFT43, ZNF611, SNORD139, TEFM, PSMD6, LYAR, GANC,
ZFHX2, ZNF256, KBTBD6, MLYCD, SIRT7, GUSB, NME6, MRM1, GET3, EAPP, ZNF606, GNS, EMP3, TULP3, TMEM14A, ZNF584, H3C10, ACTR10, TBXT, ITPA, LOC81691, LOC389906, GSAP, PLIN2, PRMT6,
TTC1, OCEL1, LY6S-AS1, BAP1, ATP5F1C, APOBEC3B, GSTT1, PEX7, TMEM43, WDR55, TM6SF1, TTC33, YPEL3, CCDC34, SAMD4B, TCEAL1, CYTIP, MAST3, ABCF2, ZNF398, CYB5R2, ARFGAP1, CCL22, HSPB9, HNRNPA1L2,
THOC5, CENPP, BBS1, ZNF225, ZNF524, PRPF38A, SEPHS2, SYNJ2BP-COX16, NUDT19, PLBD2, PRKD3, RGS6, ETS2, ACTR6, MTRES1, NDUFS5, ZNF154, PEX1, STX8, SNORD100, SNORD36A, RBBP5, GEMIN6, SLC38A9, COQ8B,
DIS3, KCTD9, ZNF81, BRMS1, ANKRD54, KPTN, TYW3, GRINA, TMEM179B, ABCF3, RPAP1, TMEM8B, MPV17L2, MST1, SFT2D3, GAPDH, HSPA8, PIAS4, FRMD6-AS1, SNORD83A, TOP1MT, STPG1, SUSD1, GMEB1, KAT2A,
METTL1, MAP2K7, CYP4V2, UQCRC1, ZNF473, DENND10, C18ORF21, ZNF440, PSMG1, C9orf78, ALDH1B1, CXorf65, KDM1B, SNTB1, BRPF3, RPL37A, ZNF230, ZNF850, BTN3A3, GPN2, LRCH4, POM121, TGIF2-RAB5IF, RNASEK-C17orf49, EOLA1,
H2BC9, TJAP1, CCNF, PLEKHA8, DXO, VIPAS39, ZNF155, SSR2, PPIEL, ZNF778, CRAMP1, PDP1, WDR5B, COL4A3, CZIB, MTIF2, ITPKC, MIR4749, CD99P1, SNHG5, TMEM63A, UQCRQ, APBA3, TOM1L2, RTP4,
ZNF777, SLC43A2, MIR1322, COMMD1, ADAMTS13, PNPLA2, ZKSCAN2, SNRNP48, KIAA1586, SNORD102, ELP1, ABCC3, H4C13, RAB22A, LIPA, SNUPN, MIR301B, SNORA68, TLR9, RAB31, RABGAP1, MGRN1, PSMD9, PILRA, GJB7,
BDH2, DOK3, ARL2BP, LINC00526, ADCK1, C14orf93, SERTAD3, AMACR, MED12, MBLAC1, RNF103-CHMP3, XRCC6, FN3KRP, DCAF12, SVIP, DHRS4-AS1, NDUFA6, TNFAIP2, ZNF709, UFD1, ZNF18, SNX30, HEATR5B, WASHC2C, SFR1,
TMEM167A, SLC35B2, PTAR1, MIR3687-1, VPS13B, MPG, FBXL9P, COG6, BROX, NCLN, PLCXD2, SART1, TESK1, SNORA81, ZNF416, TXNIP, ATG13, ANKH, CIBAR1, EIF2B1, PRKCI, LDHAL6B, ZNF174, GPN1, UQCC2,
MORC2-AS1, AP1S3, MIR223, EOLA2, TASP1, ATP5MC2, RABL2A, CDKL3, TPST2, SCYL1, ZNF747, H2BC21, RHEBL1, NCF4, SMARCAL1, ANKRD37, POLR2J, CEP250, EEF2KMT, PIH1D1, ROGDI, DDR2, THAP7, TMT1A, SNORA80E,
LOC728613, ECHDC3, ACACA, CDAN1, SNORD65, TEKT4P2, MSRB1, TMEM25, ZFAND2B, FXN, GPR137, LACTB, ELMOD3, SNORA63, SIN3B, ESCO2, PXK, OST4, LTO1, RMDN1, ACAA1, LGALS1, CEBPB, RPAP2, DPY30,
STX2, PMM1, C3orf18, EXOC7, POLD4, MRPL11, ATP6V1E1, STRA13, APOOL, CEP76, MIR663A, MIR4513, KRABD5, IL12A, FAM3A, MRPL30, ATP6V1F, TEPSIN, KLHL22, BCAR3, ETV7, TMEM94, FBXO8, OLMALINC, ZNF74,
HM13, PSMD5, PCCB, TBL3, PARD6A, MIR146B, TTLL1, AGER, MRPL50, AKT1S1, MTBP, SNORA78, FAM13A, PHOSPHO2-KLHL23, SMIM20, TAF1C, CPLANE2, TINF2, TOR1A, GPKOW, ACAP1, NME7, SNAPC4, COX6B1, AMMECR1L,
SEMA4B, CPSF2, FBXW8, P3H2, EBI3, SLC12A4, AP5Z1, WDR4, NKAP, SGSH, H1-10, PHLDA3, HCG25, NT5DC3, LTC4S, TIMM9, MEF2B, RPS12, SNORD104, NFU1, MYO6, FLVCR2, ARL11, CD63, SNRNP40,
COLGALT1, HAGH, POGLUT3, TBC1D9B, COQ5, SUPT20H, MIR326, PSMC3IP, OGFR, ECSIT, ASMT, NTAN1, CCDC146, GET1, RALGAPA1, LGALS8-AS1, GLOD4, HMOX1, PHF13, WBP2NL, UBLCP1, ZNG1A, SSTR2, UBE2D4, MYC,
SCPEP1, RPL8, HCST, POP7, SWSAP1, CPS1, ADPRH, LOC344967, ZSCAN32, SLC43A1, MIR1184-2, MINPP1, DNAJC24, PARD6B, C2CD2, H2AX, SLC4A1AP, MAPK12, SENP8, ZNF529, NIPAL3, KAT5, BRCA2, SMCR8, CGRRF1,
C6orf89, SLC36A1, PABPC1L, HSPBP1, ENGASE, ARL15, TOP6BL, PSMB10, RCE1, YJU2, ERVK13-1, MBD6, AGAP11, SNORD10, FGR, RABEP2, TPCN1, TMTC2, CDC25C, GPATCH1, DUS4L, TONSL, CALHM2, RECQL5, PPP2R3C,
ACVR2A, ZCCHC3, H4C5, WDR54, MED1, TMEM120B, CLK2, ZNF649, DDX12P, DEMA1, EEF1AKMT3, NUDT17, RXYLT1, TBC1D17, EIF6, MRPL38, MCOLN1, ELAC1, ZMYM6, SNRPE, DCAF15, ZBTB18, ZNF45, STRIP2, PHB1,
ZNF106, MBD5, TFIP11, NPHP3, LMTK2, SPATA20, FSBP, ZDHHC3, BRCC3, SCAF1, PHF8, SYS1, CCNDBP1, C2orf68, ASH2L, SUZ12P1, NOL6, FIZ1, NPHP3-AS1, POP1, PTPRCAP, TTC19, EXOSC1, ELMOD2, HADHA,
TNRC6B, NUDT16L1, TKFC, AOPEP, CCZ1B, B4GALT4, PSAT1, MYBL1, ZNF2, KMT2D, IL23A, CDC14A, ZNHIT1, H3-3B, PKD2L2, ASCC2, CD19, IFITM2, SIRT5, NISCH, ABHD18, G6PD, LIN7C, SPATA33, C10orf95,
RPL10A, RNF141, MMAB, CDK11A, LARP7, MIR491, IRGQ, POLR3D, TRIM5, FAM86EP, RAB4B-EGLN2, TOMM6, DTD2, IP6K1, PORCN, YIPF3, SENP2, MRPL3, LETMD1, PI4KB, PATJ, GEMIN5, TRIM23, ARHGAP11A, ZNF506,
PPP1R13B, C11orf65, ERCC8, IGFLR1, ROCK1P1, RNF32-DT, ABHD15, TUBB6, EXO1, NLRP1, CSRNP2, TMEM70, PHGDH, ZNF625, MIR1184-3, SLC52A2, KLHL12, EDC4, WDR24, MIF4GD, MIR185, SLC25A39, MIR106B, MBTPS2, ZNF354B,
SPNS1, LOC286367, ABLIM2, HDAC6, LIPT1, TEN1, RHOT2, RPL41, EMC3, GBA1, LRRC56, MEOX1, TESK2, KIAA1143, TIPE1, ZGPAT, BAX, XAF1, RPS11, CEP41, CC2D1B, HSBP1, DORIP1, ZFAND2A, NOP16,
ASPSCR1, DNAJC17, AHI1, DNAI7, CASP6, DLG4, ACOX1, SH3GLB2, CHUK, DDX54, GZF1, PLCXD1, STX4, SARS2, AARS2, UBQLN4, GAS2L3, ZNF444, TMEM101, ACADS, C8orf33, MIR10A, MRPL48, CCSAP, TRIM68,
TBCEL, P2RX5-TAX1BP3, ZNF500, WSB2, ANKRD34A, BLOC1S1-RDH5, NOP14-AS1, DOCK9, ATP5PD, CUEDC2, ZNF845, CHCHD2, TMEM9B, MSH2, NIP7, ITGAL, EMC4, RHOT1, MIR1307, NCAPD2, NBR1, MXD1, TMEM120A, ORC1, LOC100294362,
ZNF816, YPEL2, NINJ1, PCSK7, TMEM250, COQ4, PRPF6, PRICKLE3, DHX57, KLHDC9, C20orf96, PAN2, TMEM231, CDK2AP1, PPP2R5B, RPS27L, PCYT2, TMEM9, ZSCAN25, ZBED5, MFSD8, RNF125, QPCTL, ITPRIPL1, KRT10-AS1,
AFG3L1P, PPM1M, HAVCR2, DRAP1, TCEA2, EMC9, LARP6, RPL9, CFAP210, THEM4, LRRC45, PEX13, TMEM80, SCP2, SNORA64, ZNF670, VPS16, CABLES2, ROM1, CCZ1, SOWAHB, ANGEL1, RABL6, ALG12, ZNF568,
KCNMB1, MYH7B, LOC100133091, FUOM, BCAT2, BABAM1, FOXRED1, MRPS17, RUVBL2, UTP25, C21orf58, ZNF573, TIMM50, LOC644656, SNORD18B, SNORA26, CCDC137, SAP30L, EXD2, SENP3-EIF4A1, ESF1, CARMIL2, MOB1A, GAN, EXOG,
RNF113A, PRAF2, CNPY2, COPS7B, GPALPP1, PHF7, TYSND1, GNA15, NIPSNAP3A, BLOC1S3, SLC38A12, MIR1539, ZNF200, TAF9, CLYBL, RPGR, SEMA4C, CHTF18, NUDT13, H2AC13, ID2, DOCK8, PSMG3, UNC93B1, CTSB,
PCBD2, POLR2H, EME1, ZNF570, YIF1B, PLSCR3, ANK2, ZNF260, SPA17, BORCS6, GADD45GIP1, GADD45A, MTOR, ZGRF1, GFUS, KIN, PPP1R3E, CLMN, ABCB8, COL4A4, LAMTOR5, INTS1, NLRX1, P4HTM, CEP128,
AP3S2, BTN3A2, PRELID3A, DCAF1, CENPE, VPS35, TUBGCP4, NUDT12, GLYR1, LOC728323, HELZ, INE1, DENND10P1, CTH, NR2F6, RRP12, ZNF836, RPL23AP7, PTPN7, THADA, SRRM5, PRKACA, B3GALT2, CHST10, MAP9,
LCA5, DNAJC28, A4GALT, MIR4646, JUND, HDDC2, MUS81, MAP10, CNPY4, ING2, PARS2, ZNF583, POLR2A, OXTR, CENPH, DFFB, SLC25A22, SNHG12, TEX30, MIB2, RIMOC1, WDR13, SPC24, LRRC42, ST13,
APOBEC3H, CTU1, PIP4K2C, E2F8, ADGRD1, GLI4, PUS7, PIN4, FBXL8, HERC3, MIR210HG, TFPT, BTN2A3P, NME3, ZNF226, PDCL3, MIR3648-1, PCK2, DRG2, SYVN1, LGALS17A, RFC5, ZC3HC1, DDX27, MRPL54,
TST, TRIM41, PITRM1, IL10RB, DCUN1D3, NEMP1, SPC25, CFL1, CR1, CENPQ, ETFDH, EARS2, ZNF816-ZNF321P, ZNF14, GBA1LP, CLDND2, SLC10A3, MAGEE1, GNG7, AKTIP, ZNF283, LOC100507564, COA5, TBC1D32, RABL3,
FAM90A1, SNORD54, CENPK, FBXL6, HOXA1, KARS1, RNF41, LOC100134868, CEP57L1, FAIM, KLHL7, RFESD, SNORD110, SUDS3, LGMN, SMG9, NFIC, HMGB3, GATD1, QTRT1, SP110, ZNF142, NUGGC, CRELD1, DELE1,
CPSF4, ARHGAP11B, GARRE1, MELTF, SNORD49A, KDM6B, NOL8, ATF1, CEP44, SNORA28, PTCD3, POLDIP2, ARL1, GSPT2, PPP2R5D, PRKACB, ZNF623, PRKAG1, CFAP52, MRPL43, MRPS11, TSPO, BLVRB, MYL9, MOB1B,
ZNF615, TMEM143, HPD, HEXIM1, CCDC47, MRPS35, KLHDC4, POLR3A, GLIPR1L2, DNASE1L1, RRAGA, SLC46A1, NOMO1, ERAL1, SLC25A32, METTL17, SMIM26, TMEM242, ZNF321P, LOC100507501, TOR1AIP2, GMPPA, ACVR2B, MEGF9, MUTYH,
VPS25, ECT2, STK25, CDK11B, BLOC1S4, NAA38, JCHAIN, DNAJC8, GNL3L, PRR13, MIR4762, RPL18A, LRRC37A3, CD52, PIGC, RDH14, ACER2, ZNF689, IFI6, FBRS, BMP8B, TMEM167B, LGALS3, ZNF701, RNU11,
AGAP3, PLA2G6, TAFAZZIN, GATB, CSTF2T, LIMK1, MRPL52, PFAS, KLC2, ATAD3B, LAX1, HAGHL, EIF1, TDP2, SNX15, GLMP, TBCCD1, HPDL, LENG8, C19orf53, COG7, PUS7L, CSPP1, CYS1, IQCE,
ENPP4, DZANK1, ZXDA, UBN2, U2AF1, DECR2, ECE1, WASH2P, TMEM14C, SERGEF, CACTIN, NIPAL2, DROSHA, POLB, FBXO48, NEK2, IFI30, SKIC8, RBFA, CIDECP1, ATP5PB, ZDHHC12, LOC645513, BCKDK, GATC,
DNAJB5, C2CD2L, NEUROG2, SNORD77, C11orf68, DONSON, TRIM6, QNG1, TMCO4, ENTPD5, ZNF433, ABCA12, ALKBH2, MIR17, MRPL10, GPAM, RAB1B, R3HDM4, DTX3L, FANCA, PRMT9, LYL1, SLC16A13, NDUFA1, TLCD3A,
RCBTB1, EOGT, CHD3, GDPGP1, ATF7IP2, TRPV3, RPS6KA4, WWC1, STXBP3, PES1, NUBP2, YIPF1, PDSS2, ZC3H14, MAP3K12, H4C11, SRFBP1, STRADA, MIR1248, MSH3, TRAPPC2B, AHCYL2, WDR81, SLC2A13, UQCC1,
EIF1B, PJVK, PLEKHG7, SMIM11, CHMP4A, GIN1, PDHB, CHMP1B, EXO5, AAMP, MIR3180-5, MGST2, ARMCX5-GPRASP2, ZNF100, PRKRA, C5orf34, TICAM2, NCEH1, ACAD8, EMC6, LOC152225, ZNG1B, PHKG2, HCK, TSPYL4,
PEX5, DHRS11, NPEPPS, SAXO6, MRPL13, TTLL12, MLXIP, PDHX, TSC2, FBXO6, COMMD5, HDAC8, NUP188, HROB, SENP7, H4C8, RTL10, KDSR, NAGA, YRDC, ZNF124, CCDC112, SNORD35A, ZNRF2P1, CEP104,
ATP8B2, GDPD5, METTL2A, CMC4, TRIAP1, ARMC7, SUPT3H, ACCS, IRAG1-AS1, H2BC8, TELO2, SMIM15, MSRB2, COMMD10, ZKSCAN7, C4orf46, NOL3, ATG4D, SNORD82, VPS28, ARRB2, MTERF2, MRPS18C, PARP3, SLC9A8,
SLC25A42, PRMT3, SLC25A30, CCT4, GALNT1, MON1A, ERMAP, TMA7, TOR1B, MIR4461, SNORA31, ZNF684, LIG3, UGDH, ARIH2, VAMP8, TLE5, POLE, MAPKAP1, ZNF785, MPHOSPH6, PAM, LOC100288637, DTNBP1, ACBD5,
ZFYVE16, SNORD74, RPS8, LOC389765, DNAJB1, TMEM35B, SAMHD1, CD68, EMX1, GANAB, KIAA0586, NOC2L, MIR3155B, PAFAH2, CXorf58, LIG1, CCNI2, RPL13A, LINC00173, LSM11, ACOT9, FAHD2A, TASL, ZNF425, PIGH,
ADH5, BCDIN3D, NARS2, ZNF132, MAF1, MIR3925, SNORD38B, ZNF408, CLPTM1L, TMX4, ATF6B, CMBL, MRPL45P2, FKBP5, COPE, DUS2, PSMC3, SNORD101, FKBP14, ALDH9A1, RAB20, ST20-MTHFS, EPOP, HIF1AN, MRPS15,
KDELR1, CYB5R1, ARMCX6, DBF4, RTKN, JKAMP, ZNF771, NLRC3, IBA57, PLEKHG4, ZCCHC18, SH3BP1, CEP19, ZSWIM7, HDGFL2, ZER1, PRKRIP1, CDKN2AIP, FHOD1, CCDC122, ABCE1, GPATCH3, SNHG8, MIR4469, LOC729609,
LRRC32, PLEKHM3, CCDC117, FPGT, KIF15, PHLDA1, ACY1, MIR3155A, C5orf63, ATP13A2, FBXO25, ZNF670-ZNF695, MMUT, SNORD18A, MIR4658, FAM24B-CUZD1, CHKB, SNORA71E, SEPSECS, DUS1L, RTF2, ZNG1C, GDI1, VEGFB, RBM19,
CFDP1, UBE4B, THOC1, ICAM3, H2AC15, WDCP, SMUG1, RNF135, WASHC2A, ARMC5, MITD1, WDSUB1, MRPS34, RNF115, LOC115110, FTSJ1, GPRIN1, NDUFV3, PKMYT1, ST3GAL5, TCEAL3, BPHL, LOC339803, HUS1, ABCA15P,
CCDC171, NOP53, RBBP9, GGCX, MRPL45, OSM, RNASE6, YKT6, KRABD3, TMEM160, SNORA70, PDIK1L, ARMC6, DANCR, LOC100134368, TRAPPC6A, NADSYN1, KAZALD1, THBS3, ATP5PF, SCARNA9L, LAGE3, GDAP1, IFT20, ZNF669,
LOC100130705, CENPBD1P, PAQR3, EPM2AIP1, ZNF382, HMGN2, NRDE2, CCDC74A, BRCA1, C2orf42, HEXIM2, SLC50A1, RB1CC1, CD79B, SNORD42A, MST1R, MCM7, PNKD, SPMIP4, DPP4, WDTC1, GEN1, PSKH1, RMND5A, RWDD2B,
ZNF517, SNORD25, ARL6IP4, HELB, ANAPC1, MTRNR2L3, ATP6V0A1, CCDC14, ERCC3, SELENOS, PYCR1, ZNF211, SLFN12L, MRPL9, BCL2L2, DHX40, ORC2, SSR4, FADS1, ZNF140, ADIRF, LOC440700, CLP1, SBDSP1, RFC2,
CLDN20, LSM7, NME2, FAM169A, RTEL1, FAM221A, ABTB1, MRTO4, DENND2B, ECHDC2, ERI2, MAN2B2, NQO1, MRNIP, ZSCAN29, MAGOHB, ETFB, HUS1B, MIR4633, POP4, TSLIG3C, MPND, PQBP1, HCFC2, CDON,
BAG5, ISOC1, LNX2, TRIP10, TSPAN31, SETD4, ALDH16A1, GTSF1, DEPP1, HPS4, AFMID, LOC440434, ANO5, DDIT3, NAXE, OAZ3, ZNF22-AS1, MYDGF, NOSIP, TTC22, MRPS24, UVSSA, FAM227B, HDX, MIR659,
MCM4, HES1, SETDB1, ZNF319, SAMTOR, STRIP1, CRIPT, TSR2, TRIP4, DCLRE1B, POLR1A, SNORD38A, EGOT, COPG2, EEA1, DHX38, LOC401463, DHRS4, H3C8, ISY1, ZCCHC10, FLJ42351, TRAF4, TMEM106A, MIR4516,
WARS2, LOC100506321, TTLL11, B3GNT7, FBXO4, TMEM106B, H2AC25, MIR937, GDE1, PPIE, GINS4, TYK2, ARGFXP2, LEKR1, ZSCAN22, SNX19, PNPLA7, SEPTIN1, DHTKD1, TAF12, GCHFR, ATG7, CPT1A, TTLL5, TIMM8A,
LPCAT3, PLPP1, NDUFAF5, MPP1, MVP, BTBD9, NUP107, AP2A1, SNORA17B, LRRK2, SLC9D1, PRNP, TECR, POF1B, LINC01816, GIPR, ZNF280B, TRAPPC6B, ZNF671, OXA1L, LOC730101, ALDOA, RPPH1, LSM3, ZNF213,
PACC1, NDUFAF2, PRR7, YEATS4, SLC35E4, ENOSF1, JMJD4, SRD5A3, SHARPIN, PIM1, ZNF271P, RNASEL, SURF1, ZFYVE19, LOC100505549, ZNF641, NGLY1, EIF2B2, AIG1, ZNF75D, SH2D3C, ZNF564, MCRS1, MSANTD3, MIEF2,
SLC38A7, CCDC142, TP53I3, MTMR14, RUVBL1, DDB1, DDX42, SETD6, NUDC, BTF3L4, REEP4, SLC2A11, UNC50, ST3GAL1, MIR3928, SDHAP2, IFRD2, FAM86HP, RAE1, GNG10, KDM4D, DPF2, UBB, TVP23B, NR2C2AP,
METTL25, ASL, D2HGDH, BCL2L11, RHOB, ZNF790, CNP, PDCD1, PROSER3, RHNO1, ZNF576, C20orf144, ATRN, TMED9, ARL3, TUBE1, ENTPD6, RRN3P3, MEAF6, TNFAIP1, FAM162A, OXSM, RETREG2, PKIG, RO60,
GINS1, ZYG11B, DOLK, LOC285740, SNORD138, GAS5, FRG1BP, SH3BGR, BORCS7-ASMT, MIR93, NARF, ACSF2, PSME3, NPC2, MAP4K2, DYNC1LI1, SDHD, CCR6, TRMT10A, RPS25, THAP4, MNAT1, CNOT12, CASP10, GNB1L,
PRPF31, RPP30, RASSF5, ZNF266, DCAF13, LINC00471, ZNF480, PRR25, KLF2, PPP1R27, PPT1, DZIP3, ZNF543, SRP14, AGK, FBXW9, SNX32, CASP4, UBE2F, ZYG11A, ACTN1, NAGPA, ZNF17, H2AJ, WDR5,
PRKCSH, DNAJC21, TRIM46, GLTP, GOSR1, PDZD11, DMWD, PECR, CIB2, ZNF33B, C9orf43, HYAL3, SURF6, SMPD1, PMS2P1, PLEKHM1P1, MAN2B1, HIBADH, OSTM1, SUMF1, C1orf159, MRPL28, PSMC5, GPR157, ZNF20,
PARP6, MTHFS, ZFP64, POLD3, PIBF1, LINC00652, CTSO, B3GALNT2, INPP5F, ZSCAN2, RSAD1, SF3B4, SLC33A2, ST20-AS1, BPNT1, DNAJB9, LIN37, MIF, PNPO, PSMD7, KANK2, NOXA1, SQSTM1, ZNF22, KIF4A,
ABCB6, RBM8A, ZNF696, SNHG11, TUFM, ALDH4A1, SNORD105, PRRT3, HTATSF1, XPC, PER1, NTHL1, MLKL, RHBDD2, GPR19, BCKDHA, PEX16, DOCK8-AS1, MLH3, VPS35L, MOGS, GFER, CLCN2, EIF4EBP1, NXPE3,
TMEM161A, DYNLT2B, MIR15A, MIR3944, ZNF555, KIF1C, MRPL19, ARL10, DHX37, RTL8C, MICU1, APPL2, FBXL12, ZNF417, NF2, LZTR1, ALG1, DPH1, RGS9BP, ESYT1, LOC283922, MAGEF1, SENP3, ERCC1, MYPOP,
TUBB4B, ZNF566, APH1A, ABCD4, SLC61A1, FKBP8, TPMT, MIR3188, AGRN, BMI1, ATMIN, EDF1, PDLIM7, TEX22, CILK1, PKN1, CCDC121, SLC25A14, C16orf86, KLHL26, INTS15, TFDP2, HACE1, APOBEC3D, VCAM1,
BRWD1-AS1, PEX12, SNORD34, CAST, LOC100499489, NENF, FEM1A, NUDT6, NMNAT1, SMG5, SNORD73A, CWF19L1, TIMM8B, STARD10, MEAK7, LOC100506083, SMYD3, ZNF428, TPRG1L, HSD17B4, TTC38, QDPR, PGM2, TSPYL2, SLC46A3,
DHPS, SCARNA2, DUSP1, CMAHP, ZNF302, TMEM238, MCU, WDR18, MGAT4A, PARP16, ARHGAP19, GBP2, DDX41, SMIM12, AKR1B1, ISCA2, WBP1, FAHD1, CKLF, CFAP298, ZNF219, ATP5MK, FKBP15, METTL26, ZNF71,
IL12RB1, ZNF527, ATG4B, DPY19L4, SCAND2P, ARL13B, CIT, LRRCC1, AGO4, ZBTB20, SAMD10, CENPB, PARP10, SAC3D1, SLC27A4, SHMT2, HOOK3, ZNF419, ISOC2, PLGRKT, NTRK1, DNAJC9-AS1, RBM15B, CNEP1R1, MAN2C1,
WDR27, NFKBID, MORN2, GCSH, UBXN8, ABRAXAS1, ZNF397, SOWAHD, HCG11, TECPR2, ZNF559, ANKRD13D, CHML, ACTR1B, CSTPP1, GALNS, MDH2, SLC25A20, ZSCAN30, DUSP18, ARB2A, WDR76, ALAD, CPNE3, RPL39L,
MED31, OGG1, WDPCP, TRMT2B, SFSWAP, RPL26L1, SNORD35B, MIR4647, TRAPPC2L, GATA3, WDR45, DHX58, PPWD1, RASSF2, TRIM6-TRIM34, PPIL3, TBCK, FCSK, DMAP1, ENTPD3-AS1, CDADC1, TMEM67, RPS20, CYP7B1, CLCN6,
LOC100130950, TARS2, CEND1, DCP1B, VTI1B, CDK10, ZNF692, EXOSC5, GMPPB, VPS53, MGC72080, MIR148B, ZNF235, FYRD1, MATCAP1, ZNF169, TMC8, HMBS, NOL11, HSH2D, BTBD2, LAMTOR4, ELAC2, STOML2, H2AC16,
MIR1276, CORO7, ERH, PPP6R2, MIR4757, HGS, TWF2, ARL16, MLX, CINP, GON7, DNAJC18, PRXL2A, GPD1L, SPATA24, IGHMBP2, ARHGAP19-SLIT1, REX1BD, CCDC88B, ZNF593, RAD54L, EPB41, COX5B, FAAP100, EME2,
PRDX6, DNAJC10, SLC35B3, SPHK2, C19orf44, PIR-FIGF, LAMTOR2, POMT1, CNOT3, CLPP, ZNF600, ADAM23, SNORA65, GNRHR2, HAUS1, STXBP2, ANTXR2, SESN1, PRUNE1, NME4, DCUN1D2, FRA10AC1, PCIF1, IMMP2L, SLC38A6,
HEMK1, THAP10, B3GNT1, MAP4K1, FES, M6PR, RPS23, TMEM185B, IGSF8, RABAC1, TAS2R30, CDC34, ACTL10, ATP2A1, BZW2, GTF2H2C_2, CCT6A2P, RTL8A, COIL, MIR4721, XKR9, RFK, PHF1, SNORA10, INAVA,
JUN, IFIH1, CETN2, RPL10, ZNF432, WIPF1, FAM161B, BRF2, C17orf100, ANAPC2, CAV2, GCLC, CIAO3, PGD, PRPF19, ILDR2, TRMT1L, DHRS7B, LIPH, HCG26, PAAF1, BLOC1S1, DSN1, IFT27, KAT14,
ZFHX3, GIMAP1-GIMAP5, TRADD, LOC100507462, AGL, SCARNA1, LOC729506, RPS2P32, HSPA1L, USP21, UBE2C, FAM229B, CKLF-CMTM1, ZNF431, THNSL1, SLC37A4, THEM6, TCFL5, PXMP2, RPL12, NFATC2IP, CRIP1, CTTN, STK11IP, TRMT10B,
MTTP, HENMT1, PDCD5, FHIT, DUSP14, FAM219B, PGAP3, STXBP5, HSCB, BCAP29, FIG4, DTYMK, HOOK1, PLP2, RARS1, CFAP53, SLC25A23, VPS33A, SKIC3, KIF1B, PRRG2, GAA, EFCAB6, TXNDC12, DPAGT1,
SFXN4, ZNF252P, SPIN2B, PIP5K1C, MMGT1, FAM156A, BBS5, BORA, RSL1D1, TMEM91, DDX1, ZNF653, FAM218A, LOC90834, RBM7, MED24, KDM8, HSD17B7, RASAL3, FANK1, MRPS14, SAP30BP, SNORA80B, STK3, MIR4651,
P2RX4, SLC26A11, XTBD1, ZNF420, DNPEP, ARMCX5, MIR3150A, SRCAP, CAMTA2, XYLT2, OCIAD2, ING4, MEA1, MTX1, FLYWCH2, LANCL2, IFT22, SPRTN, POLR2E, IFI27L2, C1orf74, ICA1L, TOMM40, OSGEPL1, CCDC66,
CRYZL1, PPCS, METTL2B, TMSB15B, DHFR, SNORD2, HACL1, CDCA3, ACAD11, SARM1, OSR2, EIF5, RAB4B, KLHL25, LOC554206, DGAT1, SLFN13, TK1, GEM, CFAP119, MIR18A, TMEM117, TOE1, OMA1, VILL,
PIK3R2, CAMK2G, L3MBTL2, NRSN2, TARBP2, TRNT1, FARS2, RIPOR1, BNIP1, HSDL1, WDR70, LRIG2, DNAJC19, ZFP69B, EIF3G, DIS3L

Gene list: H3K79me2_GM12878_hg19_1
